# acetate

Organism: Homo sapiens
Source: DSigDB
Evidence: Therapeutic Target Database

Inhibitor (21):
ABAT, ACE, AKR1C3, CA2, CALM1, CALM2, CALM3, CELA1, DHODH, DUT, ESR2, HPRT1, LTA4H, MMP12, MPI, NOS1, NOS3, PLA2G1B, PTPN1, SOD1, TXN
